Organism: Homo sapiens
Source: miEAA, NPInter mature

microRNAs (20):
- hsa-miR-1-3p
- hsa-miR-1266-5p
- hsa-miR-206
- hsa-miR-26b-3p
- hsa-miR-298
- hsa-miR-3126-3p
- hsa-miR-3129-5p
- hsa-miR-3136-5p
- hsa-miR-3154
- hsa-miR-3167
- hsa-miR-3179
- hsa-miR-423-3p
- hsa-miR-4297
- hsa-miR-4320
- hsa-miR-486-3p
- hsa-miR-613
- hsa-miR-657
- hsa-miR-744-3p
- hsa-miR-888-3p
- hsa-miR-922

microRNA set: NICN1
